# hyperosmotic response

Organism: Homo sapiens
Source: Gene Ontology annotations
Aspect: biological process
Evidence codes: IBA biological aspect of ancestor; IEA electronic annotation; NAS non-traceable author statement

Any process that results in a change in state or activity of a cell or an organism (in terms of movement, secretion, enzyme production, gene expression, etc.) as a result of detection of, or exposure to, a hyperosmotic environment, i.e. an environment with a higher concentration of solutes than the organism or cell.

Genes annotated directly (5):
- AQP1 (aquaporin 1 (Colton blood group)): involved in, IBA
- ICOSLG (inducible T cell costimulator ligand): involved in, NAS PMID:12145647
- SLC12A2 (solute carrier family 12 member 2): involved in, IEA
- SST (somatostatin): involved in, IEA
- TLR3 (toll like receptor 3): involved in, NAS PMID:12054664

Further genes annotated to more specific terms (16):
- NFAT5 (nuclear factor of activated T cells 5)
- ARHGEF2 (Rho/Rac guanine nucleotide exchange factor 2)
- WNK1 (WNK lysine deficient protein kinase 1)
- XRCC6 (X-ray repair cross complementing 6)
- FXYD2 (FXYD domain containing ion transport regulator 2)
- AKR1B1 (aldo-keto reductase family 1 member B)
- RCSD1 (RCSD domain containing 1)
- FBP1 (fructose-bisphosphatase 1)
- OXSR1 (oxidative stress responsive kinase 1)
- NINJ1 (ninjurin 1)
- YBX3 (Y-box binding protein 3)
- ERRFI1 (ERBB receptor feedback inhibitor 1)
- WNK3 (WNK lysine deficient protein kinase 3)
- STK39 (serine/threonine kinase 39)
- EPO (erythropoietin)
- SLC2A1 (solute carrier family 2 member 1)

Identifier: GO:0006972
Synonyms: HOG response; hypertonic response; response to hypertonicity
Parent terms: is a response to osmotic stress
Child terms with annotated genes: hyperosmotic salinity response (4); cellular hyperosmotic response (17)
